Set: pancreatic neoplasms
Species: Homo sapiens
Database: Harmonizome dataset GAD Gene-Disease Associations
Set type: disease
Association: gene-disease associations curated from genetic association studies
Measurement: genetic association by data aggregation from genome-wide association and other genetic association studies

Genes (141):
KRAS NR5A2 POC1B EML6 MAP4K2 CDH1 BORCS8-MEF2B GNAS APC ABO SUGCT HRAS PREX2 CLPTM1L MSH6 FGFR3 MPL MET LPAR1 BICD1 GATA1 VHL AMER1 PIK3CA DPP6
RNF149 BRCA1 BRAF CTNNB1 CDC42BPG MGST2 FBXW7 ZNF831 SMO XRCC2 DCP1B HNF4G TAFA5 CTNNA2 MSH2 RAC2 PALLD KIT ANKRD12 ATP1B2 WT1 STK11 PDGFRA RNF43 POLB
TP53 EMILIN2 BACH1 RECQL BCAR1 PTPN11 XPA AVEN ERBB2 GUCY2F CTIF MAP2K4 SMOC1 NXPH1 ATP13A4 SMTN SMARCB1 LPIN2 NOTCH1 CEBPA PPARG PTGS2 DAPK3 SIM1 DAB2
EPHA3 MEN1 LIG3 RET NF1 CSF1R ERCC2 NRAS MRE11 MTR PRB2 TSHR FNBP1L L3MBTL4 RAD54L JAK2 EGFR SMU1 RB1 FGFR2 CAB39L DNAJA1 RUNX1 KIAA1217 TGFBR2
ATR XPC LIG4 SGMS1 MTRR NF2 PTCH1 SMAD3 TP63 XRCC3 PTEN FAM149A NAT2 NTRK3 PIK3R1 PRKCA MYO1D PRKN OGG1 SYNDIG1 ATP8B1 NAT1 CDKN2A APTX IL1B
MTHFR FLT3 CDC73 TMEM213 HNF1A MLH1 IDH1 KCNH8 IL17F SMAD4 SMAD2 CHST3 IMPG2 PTPRT ATM BRCA2
